Organism: Homo sapiens
Source: miEAA, GO Annotations mature

microRNAs (2):
hsa-miR-520b-3p hsa-miR-520e-3p

microRNA set: positive regulation of complement activation, alternative pathway (GO:0045958)
